Organism: Homo sapiens
Source: Rat Genome Database disease ontology annotations
Evidence codes: IAGP association of genotype and phenotype

Genes annotated directly (1):
- YME1L1 (YME1 like 1 ATPase): IAGP from ClinVar; IAGP from OMIM; IAGP from ClinVar PMID:25741868; 1 more

Disease: optic atrophy 11
An optic atrophy characterized by delayed psychomotor development, intellectual disability, ataxia, optic atrophy, and leukoencephalopathy consistent with mitochondrial dysfunction that has material basis in homozygous or compound heterozygous mutation in the YME1L1 gene on chromosome 10p12.1.
Identifier: DOID:0111436
Synonyms: OPA11
Parent terms: is a autosomal recessive disease; is a Hereditary Optic Atrophies
